# dihydroneopterin triphosphate 2'-epimerase activity

Organism: Pseudomonas aeruginosa PAO1
Source: Gene Ontology annotations
Aspect: molecular function
Evidence codes: IBA biological aspect of ancestor; IEA electronic annotation; ISS sequence or structural similarity

Catalysis of the reaction: 7,8-dihydroneopterin 3'-triphosphate = 7,8-dihydromonapterin 3'-triphosphate.

Genes annotated directly (1):
- folX (D-erythro-7,8-dihydroneopterin triphosphate 2'-epimerase): enables, IEA; ISS; IBA

Identifier: GO:0008719
Synonyms: D-erythro-7,8-dihydroneopterin triphosphate 2'-epimerase activity
Parent terms: is a racemase and epimerase activity
